QRSL1 (Homo sapiens): relations recorded in curated interaction databases

QRSL1 interacts with AARS2 (BioGRID) [PMID 33961781, 34079125]; ACAD10 (BioGRID) [PMID 33961781]; ACAD9 (BioGRID) [PMID 32877691]; ACSF3 (BioGRID) [PMID 33961781]; AHR (BioGRID) [PMID 33961781]; ALDH4A1 (BioGRID) [PMID 33961781]; ANKRD49 (BioGRID) [PMID 33961781]; APOA2 (BioGRID) [PMID 33961781]; ARSG (IntAct/BioGRID) [PMID 28514442, 33961781]; AUH (BioGRID) [PMID 32877691]; BCKDK (BioGRID) [PMID 33961781]; C1QBP (BioGRID) [PMID 32877691]; C8orf82 (BioGRID) [PMID 32877691]; CLPP (IntAct/BioGRID) [PMID 26058080, 31056398, 32628020]; CLPX (BioGRID) [PMID 33961781]; COQ6 (BioGRID) [PMID 33961781]; COQ8B (BioGRID) [PMID 33961781]; COX8A (BioGRID) [PMID 34079125]; CPT2 (BioGRID) [PMID 33961781]; CS (BioGRID) [PMID 32877691, 34079125]; CTNNA3 (BioGRID) [PMID 33961781]; CYP24A1 (BioGRID) [PMID 33961781]; DARS2 (BioGRID) [PMID 33961781]; DOK4 (BioGRID) [PMID 33961781]; EXD2 (BioGRID) [PMID 32877691].
QRSL1 interacts with FAHD1 (BioGRID) [PMID 33961781]; FAIM (BioGRID) [PMID 35831314]; FASTKD5 (BioGRID) [PMID 32877691]; FCGRT (BioGRID) [PMID 33961781]; FPGS (BioGRID) [PMID 33961781]; GATB (IntAct/DIP/BioGRID) [PMID 19805282, 28514442, 33961781]; GATC (IntAct/DIP/BioGRID) [PMID 19805282, 28514442, 33961781]; GATD3 (BioGRID) [PMID 32877691]; GDI2 (BioGRID) [PMID 35831314]; GFM1 (BioGRID) [PMID 32877691]; GLS (BioGRID) [PMID 33961781]; GPBP1L1 (IntAct/BioGRID) [PMID 28514442, 33961781]; GRSF1 (BioGRID) [PMID 29395067]; HINT2 (BioGRID) [PMID 32877691]; HNF4A (BIND) [PMID 14988562]; HSCB (BioGRID) [PMID 33957083]; HSPD1 (IntAct/BioGRID) [PMID 29568061]; IMMP2L (IntAct/BioGRID) [PMID 31617661]; IVD (BioGRID) [PMID 33961781]; KIFBP (BioGRID) [PMID 33961781]; KRT8 (IntAct/BioGRID) [PMID 21900206]; LONP1 (BioGRID) [PMID 32877691]; LRPPRC (BioGRID) [PMID 32877691]; MDH2 (BioGRID) [PMID 32877691]; MED17 (BioGRID) [PMID 33961781].
QRSL1 interacts with METTL15 (BioGRID) [PMID 32877691, 33961781]; METTL17 (BioGRID) [PMID 32877691]; MGST3 (IntAct) [PMID 29568061]; MICAL1 (IntAct) [PMID 21900206]; MILR1 (BioGRID) [PMID 33961781]; MRM1 (BioGRID) [PMID 29568061]; MRPL11 (BioGRID) [PMID 32877691]; MRPL58 (BioGRID) [PMID 32877691]; MRPS26 (BioGRID) [PMID 32877691]; MRRF (BioGRID) [PMID 32877691]; MTERF3 (BioGRID) [PMID 32877691]; MTG2 (BioGRID) [PMID 32877691]; MTHFD1L (BioGRID) [PMID 33961781]; MTIF2 (BioGRID) [PMID 32877691, 33961781]; MTIF3 (BioGRID) [PMID 32877691]; MTRES1 (BioGRID) [PMID 32877691]; MTRF1 (BioGRID) [PMID 32877691]; MTRF1L (BioGRID) [PMID 32877691]; MTRFR (BioGRID) [PMID 32877691]; NDUFA10 (BioGRID) [PMID 33961781]; OGT (BioGRID) [PMID 32994395]; PDHA1 (BioGRID) [PMID 34079125]; PDK1 (IntAct/BioGRID) [PMID 29568061]; PHKA2 (BioGRID) [PMID 33961781]; PMPCA (BioGRID) [PMID 32877691].
QRSL1 interacts with PMPCB (BioGRID) [PMID 32877691]; PNPT1 (BioGRID) [PMID 33961781]; POGLUT1 (BioGRID) [PMID 35831314]; POLR3K (BioGRID) [PMID 33961781]; PPBP (IntAct) [PMID 21900206]; PPOX (BioGRID) [PMID 33961781]; PSMA5 (BioGRID) [PMID 34831298]; PTCD1 (BioGRID) [PMID 33961781]; PUS1 (BioGRID) [PMID 33961781]; RHOG (BioGRID) [PMID 31871319]; RPUSD4 (BioGRID) [PMID 32877691]; RSAD1 (BioGRID) [PMID 33961781]; SLC34A2 (BioGRID) [PMID 33961781]; SMAD4 (BioGRID) [PMID 33961781]; SPECC1L (BioGRID) [PMID 33961781]; SSBP1 (BioGRID) [PMID 32877691]; SUV39H2 (BioGRID) [PMID 33961781]; TACO1 (BioGRID) [PMID 32877691]; TARS2 (BioGRID) [PMID 33961781]; TBRG4 (BioGRID) [PMID 32877691]; TFAM (BioGRID) [PMID 32877691]; TRAP1 (BioGRID) [PMID 34079125]; TRIM67 (BioGRID) [PMID 36215168]; TRMT61B (IntAct/BioGRID) [PMID 29568061]; TRUB2 (BioGRID) [PMID 32877691].
QRSL1 interacts with TSFM (BioGRID) [PMID 32877691, 33961781]; TUFM (BioGRID) [PMID 32877691]; USP47 (IntAct/BioGRID) [PMID 28514442, 33961781]; VWA8 (BioGRID) [PMID 32877691, 33961781]; XRCC6 (IntAct/BioGRID) [PMID 21900206]; YARS2 (BioGRID) [PMID 33961781]; YTHDF1 (BioGRID) [PMID 33961781]; ZBTB2 (BioGRID) [PMID 33961781]; ZNF444 (BioGRID) [PMID 33961781].
QRSL1 is in a complex with GATB (IntAct/CORUM) [PMID 14681455, 19805282]; GATC (IntAct/CORUM) [PMID 14681455, 19805282].